DFFB (Homo sapiens): relations recorded in MSigDB transcription factor motif sets

DFFB has its expression controlled by FOXO4; NRF1; SRY.